Organism: Homo sapiens
Source: Enrichr library Rummagene signatures
Set type: gene sets mined from supplementary tables of open-access papers
Resource: https://rummagene.com/

Labelled up (1055):
PNKD, PHKA1, KRT15, NRBF2, FAM131A, ROS1, FICD, ARRDC2, PROSER2, CTSA, ATG2A, EPB41L1, UBE2E1, MCFD2, RHBDD2, TTC9, IRGQ, PHF24, IFI30, TMEM53, PRDM1, PTGS2, MAP7, CASTOR1, COQ10B,
IDUA, ATP6AP2, ABHD15, TMEM186, TEX264, PLEKHM1, MAP2K1, PLA2G4C, DYRK3, THBD, SEC14L4, PDE2A, ANKRD46, SLC17A5, TMEM38B, TMEM86A, ALG2, SLC6A8, SYT7, CTAGE9, AKIRIN1, DNAJC5, BRINP2, PAIP2, DAD1,
KCTD11, GRINA, CLP1, DDX24, CCDC183, CXCL5, CYP26B1, BAG1, SH3KBP1, PTRH2, BFSP1, TSG101, QPCTL, ATOSB, C2CD2L, TRAPPC3, ERN1, TK2, CAMLG, MMP12, FBXO2, TOR1B, CFAP54, TUT7, RAB9A,
ATP6AP1, TRIM39, PPP2R5B, ARHGAP27, TOR1A, SLC16A6, MAP3K10, MAPK11, EBI3, FAM234B, GDA, PHLDB3, STK4, SYNGR2, ATP6V1B2, CYP1A1, EMC3, GGT3P, LYRM1, SIAE, FAM78A, RAB22A, SRPX2, GLRB, PIP4P1,
TM7SF2, PACC1, CCDC69, KCNK3, ZNF773, ST6GALNAC4, GRIP1, PGS1, RPRD1A, NECTIN4, CCNA1, HAGH, ARMC10, RAP1GAP, EREG, SH2B3, CES2, DDIT3, SELENOT, SLC26A8, PDPK1, RNF144B, TMCC1, SPR, MRS2,
ZCCHC7, PLK3, CTAGE15, ANKRA2, LCP1, RAB40A, SHBG, MREG, STN1, SERP2, FAM174A, BBS2, RITA1, PAFAH2, CLCN7, COX14, RNF4, YPEL2, SMIM29, VNN1, TMEM63B, CASP9, SPX, TERF2IP, TIMMDC1,
TPD52L2, ICOSLG, BORCS5, SDF2, ZBTB7B, MKNK2, TNFSF15, SNCA, FUNDC2, CTAGE4, EEIG1, MAST3, KCP, ST7L, SPG7, ABCC10, GFPT1, CTAGE1, NLRP3, COQ9, TRIAP1, FBXL16, TRIB1, OSGIN2, HES2,
MOGS, GEMIN8, ATP6V1F, TXLNB, GALNT18, NUDT5, TRIM9, ARHGEF37, HPCAL1, METTL23, RNF25, NAMPT, LRIF1, ART3, DCHS2, RIOK3, TRPT1, AAMP, USP12, NUMB, KCNC3, SLC25A45, IFT20, TBC1D10A, BLOC1S2,
KIAA0319L, DUSP16, TXNDC12, VEPH1, SLC6A13, TAF7, CBX4, TMEM217B, MAPK8IP1, LAP3, RNASET2, ZNF524, SPIRE1, PECAM1, RHCG, RABGGTA, DDRGK1, RNF167, NDUFA2, TDRKH, GDPD1, HECW2, CDKN2A, ICAM1, TST,
ZNF263, ZNF143, NDST2, SLC35E3, EVC, CXCL1, FLYWCH1, ATP6V0D1, LRRC73, ZNF597, RNF113A, MLKL, CLCN2, TIPARP, SDF4, PPP1R12C, ATP6V0B, HAPLN4, COMMD5, ELL, RABIF, PRLR, ATP6V1C1, C3, ZFYVE27,
CTSS, ZCCHC17, MIF4GD, PNPLA3, GPR108, PARD6B, CXCL6, SMCR8, IFITM10, CDK20, SERPINI1, HHAT, MAX, EAF1, SULT1C2, TUSC2, SEZ6L2, KIAA1191, PPP1R16A, CTAGE6, KIAA1671, F11R, EHF, NECAB3, ETF1,
ASPNAT, OLAH, DERL1, CHRNA9, SLC9A7, TMEM68, ADIPOR1, BRD3OS, CTSL, SIRAL1, KCNJ12, NECAP1, SWI5, UPP1, CYB5D2, MRPL14, SGCG, ZC3H12A, CNOT4, AKR1B1, ITGB2, PPM1H, HMGCL, IMP3, NUDT22,
RAB24, TMEM41A, SQSTM1, ZNFX1, NOL3, BEAN1, HINFP, RAB36, SMIM26, FCGBP, PILRB, HSF2BP, PIGV, CST3, DCDC2, CTBS, POU2F2, CCDC32, ELMOD1, PPT2, RNF149, CSRNP2, ZNF582, ZNF691, SLC36A1,
RALGDS, MIA2, TNFRSF10D, FBXL20, MAP1LC3B2, MORN1, TMEM120A, MGST2, TRAK2, ADTRP, CUBN, CCPG1, BAIAP2, IPO13, PWWP2B, ANKRD42, PLEKHG5, KCTD13, NUDT14, ENSA, ZDHHC14, DEDD2, BEX1, ATP6V0E1, WDR83,
GGTLC3, FOXQ1, BTN2A2, THNSL1, GGTLC1, MAST1, THAP1, REEP6, GTF2B, SPINT1, CCDC142, MYOZ2, B3GNT2, TRIM41, LYPLAL1, ARL8B, LZTS3, PPARGC1B, LAMC2, GDE1, DDA1, TSPYL2, SNAP29, FANK1, PTPMT1,
LMLN, ABHD16A, MT1X, TRMT2A, DPP7, CCDC87, H2AC25, EPOP, IL1A, GABARAPL2, UQCC5, HAVCR2, TMBIM1, DGAT2, GOLGA7B, GGT2P, YIPF6, KCNJ18, FBXO28, MT2A, P2RX5, DNAAF19, NRROS, SAT1, SAXO2,
AGPAT1, HAP1, ACVR1B, CARS1, CCR1, PI4KB, DHX32, GGA1, SLC11A2, MAPK13, NAA30, SHC2, UVRAG, GSAP, RAB40AL, UNC119, NEIL2, CAPN10, ATP6V1H, DESI1, NKIRAS1, BRAP, CAMK2B, BTN2A1, NKX3-1,
TLCD5, RNF215, THAP2, CYBA, SLC35E1, ZNF667, PI4K2A, RNMT, SPRN, POLR2H, TG, PCGF1, MAPKBP1, SLC9B2, SLC2A6, DUSP3, HSPA4L, CYFIP2, IGF2R, MRPL44, CACNA1B, NKAIN1, TTC39A, OSBP2, GDF15,
PTPRU, NIPAL1, WNT9A, SHC1, DPM3, ARHGAP22, CYB561D1, ARL6, TM9SF1, PDCD6, GPR68, PRDX2, TMEM231, COQ10A, NPRL2, ELOVL3, BCAP31, SERPINA1, ATG16L1, ACAD8, ZNHIT1, MAPRE3, TUT1, KCNJ15, SUPV3L1,
ARIH2, MRPL34, PROCR, OGFRL1, TMEM259, POMGNT1, ALKBH5, FXR2, DKK2, NPTXR, YIPF3, HID1, ARFIP2, STC1, TSTD3P, BLCAP, CPEB4, LAMB3, PTDSS2, PCDH12, GFOD2, NINJ1, HEPHL1, ITPRIPL2, SAA1,
GRAMD4, ARRDC1, IQSEC2, MFSD11, TAF12, KCNH6, TMEM115, TMBIM6, TMEM170A, RGS3, TIGAR, BEST3, MICB, MTFMT, MAN2B1, CLBA1, ERCC1, BCL2A1, CHPF2, OSCP1, TMX4, OSTM1, WDR73, DCUN1D3, SCARB1,
CNIH3, DLG4, NEU1, EXOSC4, MAML3, QPCT, SLC35F5, ABHD6, ATG4A, THTPA, PLEKHB2, CERS2, CCND2, MAP3K9, SFXN4, ARL8A, RWDD2A, NDUFA3, OGFOD2, ATP6V1E1, RCSD1, MORN4, NRG1, RASSF3, FAM222B,
ZFYVE1, FBXO22, TMEM127, IFNGR2, RBM18, RGL2, ZNF329, DCAF8, PLD1, RNF44, MOAP1, ALKBH6, ZDHHC24, TAF13, CDC42EP2, XDH, EGFL7, WBP1L, PCBD2, AMN1, SRXN1, FBXO31, ATP6V0A1, FBXO44, USP20,
BRSK1, ZNF419, PHF23, IDS, SERPIND1, BSG, SLCO4A1, DPAGT1, ZDHHC9, CDKN2B, ANGEL1, HGSNAT, MZF1, BTRC, RILP, FLRT3, EMC7, STK32C, PSAP, ADGRE2, SLC33A1, HSDL1, ZNF317, DRC4, AOC2,
MTRES1, WDR37, PCBD1, DISP1, ARVCF, DCSTAMP, EGR2, STARD3, KIFC2, TSNAX, SLC10A3, SNPH, JAG2, TMEM9B, BHLHE41, CTSV, ARSG, RRAD, MROH1, EFL1, AREG, SLC25A44, BBLN, RPP38, PDPK2P,
NCDN, DCP1B, SPRYD3, ANGPTL4, SAMD8, BTN2A3P, TMEM255B, MON1A, PGAP2, DNAJC16, SCAMP3, IER3, XYLT2, HACL1, NOP10, MXD1, SLC25A20, ULK3, PPP3CC, MIEF1, CFAP298, GCC1, UBTD1, POLR3E, TP53RK,
ALPK3, ACYP2, RETREG3, YPEL5, TOLLIP, ATOX1, TRPM8, GPR137B, SPRED3, CACNA2D3, RET, GM2A, TMED4, CITED4, IGFBP1, NEFL, RALA, TPRG1L, AMMECR1L, RSPH3, MRNIP, HKDC1, GOLGA7, SLC25A37, PELI1,
ABLIM2, CCDC30, GGT1, PLA2G4A, IPPK, RETSAT, RAB40B, UQCC1, FAM227A, FER1L6, FAM227B, NOMO3, HELQ, CYB5D1, AKAP8L, PHETA1, CD9, GGTLC2, SERINC3, DHRS7, ENTPD3, CHMP5, LONRF3, TMEM151B, KCNN3,
NCKIPSD, PDE4C, SUGCT, HS2ST1, CLCN3, ODAPH, MGAT4A, ALK, DAGLB, SCG5, DNAAF2, ENTPD7, CLSTN2, PRKCH, CHIC2, AKIP1, CDKL3, ALOX15B, SP100, BTG2, JUN, DUSP26, NFS1, CRYL1, SLC9A1,
TBC1D24, SCARF1, SRA1, MCTP1, FAM162A, USF1, BBC3, FKBP15, SLC25A28, ZDHHC5, MCRIP2, NOMO1, PLD6, SYS1, PPARGC1A, SAP18, TRAF3IP2, LEPROTL1, AGTRAP, KRABD5, SNIP1, CNNM4, ZNF880, ZNF394, CES3,
VPS26C, PTCHD4, SLC33A2, MOCS3, KDSR, ALAS1, CHMP7, NDUFAF1, TMEM217, SLC6A4, CDKN1A, POC1B, B4GAT1, CIAO1, BPGM, RMC1, WDR45, RUNDC1, SLC8A3, IGIP, BAZ2A, TAF4B, PLEKHA3, RMND5A, SLC35E4,
SLC26A2, REPS2, BEX2, PSMD8, TCFL5, CYP3A5, SMG5, CTAGE8, KCNC4, DNAJA3, ZBTB43, DZANK1, JUP, RPP25L, FLVCR2, RHBDD1, GPR153, RAB27B, SRD5A3, ERG, SLC31A2, BRK1, ACER2, FBXW11, MEI1,
HSD17B14, RHBDF1, PFKFB2, SLC22A4, KIF9, CTNS, TNFRSF10B, CYB561D2, SOD2, QTMAN, TMEM151A, FGF18, SLC4A11, PORCN, MCL1, ZSWIM5, WIPI1, ITPKC, SLC7A7, NFKBIE, PNP, TOM1, PEX5, UBAP1, CLEC2D,
GREB1, OXLD1, EDA2R, ISCU, RER1, FNTA, RYR1, KRT17, RUFY1, PPP1R3F, TYSND1, CISD1, ZBTB48, PTPRR, SLC15A4, NUDT19, ELAPOR1, SCN3B, HECA, CYB561A3, FYN, ZNF365, SUSD6, DNAI4, MMP7,
IGSF8, IL1B, CMAS, TNFRSF10C, TMEM33, DMRTA1, ACSL5, GPR132, GLRX, AP1S1, GNPTG, GDNF, SH2D2A, TNFRSF10A, TRIM36, FBXO33, RNF14, CDIP1, ARFGEF3, ANKH, OTUB2, ZFYVE28, LAPTM5, BRSK2, NOMO2,
CNIH1, EML6, MAFG, ST8SIA5, NME3, BTBD19, RENBP, TPCN1, PSD, FBXL14, TSC22D1, GAK, SLC22A15, WIPI2, SAA2, SVIP, TSEN34, SPRY2, SLC25A19, DEXI, NECAB2, SNX9, CSGALNACT2, TIMM10B, ABCA4,
BCL2L1, GBA1, RDH16, TMEM35B, CFAP206, ANKMY1, MINPP1, TADA2B, GID4, MAP3K12, CD36, GPANK1, MARS2, APLP1, AP1AR, RNF135, UCHL3, CTSD, ARRB1, ADGRE5, TMEM179B, PRXL2A, MAD2L1BP, GRB2, SLAMF8,
TAP1, RNF11, GPER1, PPIL6, ZNF786, CXCL3, CLK3, ENGASE, ABITRAM, HK2, COL28A1, PSENEN, UNC13D, VPS18, SYP, MRPL57, SLC31A1, PIM2, ABCF3, MAP1LC3B, ISCA1, YJU2B, CXCL2, BSDC1, PCNX1,
ABCA2, TAOK2, FAM219B, ZFHX2, SLC20A1, ANKRD13D, PNPLA8, TSPAN13, SEC11C, TRIM8, FBXO32, NIT1, UBE2W, TNIP1, ASPHD1, ABCA3, ZFTRAF1, KRT79, GLB1, PSEN1, SLC2A13, GALNT9, NADK, TMEM150A, AMPD3,
REPS1, TSGA10, MOB2, UBE2Q1, PPFIA3, SDHAF2, CAMK2N2, MCOLN1, LARP6, EME2, CLN8, RPS6KL1, ZNF622, MRPL17, SLC2A8, PDE12, SHROOM1, LRPAP1, GRN, RNF19B, SMG8, PTPN22, HEXB, COX17, KCTD4,
SLC66A1, OVGP1, SETD3, WBP2, ATP6V1D, ZBTB40, TENM1, RASD1, CALB2, RAB6B, SESN2, SYT5, CARS2, ROPN1L, CDADC1, SLC19A2, STXBP1, INSIG2, ADPRM, CCND1, HUS1, TMX2, NMNAT2, PSEN2, KLHL3,
ENC1, HADHB, RHBDF2, CLN5, CACNA2D4, OXSM, CRYM, CIPC, SPATA18, PFKFB4, BCAN, AHCYL2, ESRRA, ATP6V1G1, CEP19, LRP10, VEGFA, RRM2B, KIF3B, GRPEL1, SMIM3, MICA, MAFF, STX3, CYSTM1,
ZNF438, LIN37, TMEM50A, MIMS2, CYP19A1

Set: PMC6046225-aging-10-101485-s002.xlsx-Table S3 - Up-Regulated Genes-Official Gene Symbols Of Up-Regulated Genes
Study: PMC6046225
